Gene set: RPS9A
Species: Saccharomyces cerevisiae
Database: YeastEnrichr library PPI Hubs BioGRID 2018
Set type: interaction partners of the named gene

Genes (56):
CRM1, CTK1, DHH1, DSN1, GAR1, GCN5, GIS2, HHF1, HRP1, HRR25, KRE33, LTV1, MPP10, NAF1, NAM7, NIP1, NOC4, NRD1, ORC1, PAT1, PHO4, PRP43, PUF2, PWP2, RIO2,
RLP7, RPB3, RPG1, RPL16A, RPN10, RPS9B, SBP1, SCP160, SLF1, SNL1, SNR10, SNR128, SNR17A, SNR17B, SNR24, SNR30, SNR35, SNR37, SNR4, SNR84, SPB4, SRO9, SRP54, SSB2, SUS1,
TAF12, TAF5, TAF9, TMA108, UBC, VID30
